genitalia morphogenesis
Macaca mulatta, Gene Ontology annotations

The process in which the anatomical structures of genitalia are generated and organized. The genitalia are the organs of reproduction or generation, external and internal.

Identifier: GO:0035112
Parent terms: is a developmental process involved in reproduction; is a animal organ morphogenesis; part of genitalia development
Child terms with annotated genes: external genitalia morphogenesis (1); female genitalia morphogenesis (1)
Aspect: biological process
Evidence codes: IEA electronic annotation

Genes annotated directly (3):
- NEUROG1 (neurogenin 1): involved in, IEA
- TIFAB (TIFA inhibitor): involved in, IEA
- NPR2 (natriuretic peptide receptor 2): involved in, IEA

Further genes annotated to more specific terms (2):
- NIPBL (NIPBL cohesin loading factor)
- RBP4 (retinol binding protein 4)
